ganglioside biosynthetic process
Homo sapiens, miEAA, miRPathDB GO Biological process mature

microRNAs (1):
- hsa-miR-205-5p
